Organism: Homo sapiens
Source: miEAA, miRPathDB GO Cellular component mature

microRNAs (14):
- hsa-miR-126-3p
- hsa-miR-145-5p
- hsa-miR-146a-5p
- hsa-miR-148a-3p
- hsa-miR-152-3p
- hsa-miR-155-5p
- hsa-miR-199a-5p
- hsa-miR-29a-3p
- hsa-miR-29b-3p
- hsa-miR-335-5p
- hsa-miR-34a-5p
- hsa-miR-451a
- hsa-miR-4787-5p
- hsa-miR-574-5p

microRNA set: cell surface
